SERPINB3 (Homo sapiens): relations recorded in curated interaction databases

SERPINB3 interacts with ACAD9 (IntAct/BioGRID) [PMID 28514442, 33961781]; ADIPOR2 (BioGRID) [PMID 35993436]; AGPAT1 (BioGRID) [PMID 33961781]; AGRN (BioGRID) [PMID 29872149]; AIFM1 (BioGRID) [PMID 33961781]; AIRE (BioGRID) [PMID 33961781]; ANKK1 (IntAct/BioGRID) [PMID 32707033]; ANXA2 (BioGRID) [PMID 24981860]; APTX (BioGRID) [PMID 33961781]; ARHGEF40 (IntAct/BioGRID) [PMID 32203420]; ASCC1 (IntAct/BioGRID) [PMID 26186194, 28514442, 33961781]; ASCL1 (BioGRID) [PMID 33961781]; ATP6AP2 (BioGRID) [PMID 33961781]; AZGP1 (BioGRID) [PMID 24981860]; BIRC3 (BioGRID) [PMID 30948266]; BLMH (BioGRID) [PMID 24981860]; BMX (IntAct/BioGRID) [PMID 32707033]; BPHL (BioGRID) [PMID 33961781]; BUB1B (IntAct/BioGRID) [PMID 32707033]; C11orf54 (BioGRID) [PMID 26344197]; C18orf21 (BioGRID) [PMID 33961781]; C1orf35 (BioGRID) [PMID 33961781]; CALML5 (BioGRID) [PMID 24981860]; CASP14 (BioGRID) [PMID 24981860]; CCNC (BioGRID) [PMID 33961781].
SERPINB3 interacts with CCR1 (BioGRID) [PMID 33961781]; CD274 (BioGRID) [PMID 32941674]; CDC42 (BioGRID) [PMID 31478661]; CDK15 (IntAct/BioGRID) [PMID 28514442, 33961781]; CDKL3 (IntAct/BioGRID) [PMID 32707033]; CERS3 (BioGRID) [PMID 33961781]; CFAP298 (BioGRID) [PMID 33961781]; CFTR (IntAct) [PMID 31324722, 36012204]; CIC (BioGRID) [PMID 29844126]; CLK4 (IntAct/BioGRID) [PMID 32707033]; COA5 (BioGRID) [PMID 33961781]; COPS5 (IntAct/BioGRID) [PMID 21145461]; COQ5 (BioGRID) [PMID 33961781]; CREM (BioGRID) [PMID 35227662]; CTSD (BioGRID) [PMID 24981860]; CTSK (BioGRID/HPRD) [PMID 9548757]; CTSL (BioGRID/HPRD) [PMID 9548757, 12949073]; CTSS (BioGRID/HPRD) [PMID 9548757]; CUL2 (IntAct/BioGRID) [PMID 21145461]; CYLD (BioGRID) [PMID 27591049]; DDX19B (IntAct/BioGRID) [PMID 26186194, 28514442]; DDX31 (IntAct/BioGRID) [PMID 28514442, 33961781]; DDX39B (BioGRID) [PMID 32989256]; DKK2 (BioGRID) [PMID 33961781]; DPPA4 (BioGRID) [PMID 33961781].
SERPINB3 interacts with DYRK3 (IntAct/BioGRID) [PMID 32707033]; EBF2 (BioGRID) [PMID 33961781]; EEF1A2 (BioGRID) [PMID 33961781]; EIF2B1 (BioGRID) [PMID 26344197]; ELAVL1 (BioGRID) [PMID 31103853]; EMC4 (BioGRID) [PMID 33961781]; ERCC3 (BioGRID) [PMID 33961781]; ESR2 (BioGRID) [PMID 29509190]; EWSR1 (BioGRID) [PMID 24999758]; FAM153B (BioGRID) [PMID 33961781]; FAM227B (BioGRID) [PMID 33961781]; FANCD2 (BioGRID) [PMID 31180492]; FANCG (BioGRID) [PMID 33961781]; FBXO44 (BioGRID) [PMID 33961781]; FCRL5 (IntAct/BioGRID) [PMID 28514442]; FMOD (BioGRID) [PMID 33961781]; FNDC5 (BioGRID) [PMID 33961781]; FOXH1 (IntAct/BioGRID) [PMID 25609649]; FOXO1 (BioGRID) [PMID 36964488]; FTH1 (IntAct/BioGRID) [PMID 28514442, 33961781]; FUNDC2 (BioGRID) [PMID 33961781]; GABARAPL1 (IntAct) [PMID 20562859]; GABARAPL2 (IntAct) [PMID 20562859]; GABPA (BioGRID) [PMID 33961781]; GOT1 (BioGRID) [PMID 33961781].
SERPINB3 interacts with GPR18 (IntAct/BioGRID) [PMID 26186194, 28514442, 33961781]; GRK4 (BioGRID) [PMID 33961781]; GUCY1A1 (BioGRID) [PMID 33961781]; HCN1 (BioGRID) [PMID 33961781]; HDLBP (BioGRID) [PMID 26186194]; HES4 (BioGRID) [PMID 33961781]; HNF4A (BIND) [PMID 14988562]; HSF1 (BioGRID) [PMID 36339263]; HSPA8 (BioGRID) [PMID 32687490]; IRAK4 (IntAct/BioGRID) [PMID 32707033]; ITGA9 (BioGRID) [PMID 33961781]; ITLN2 (BioGRID) [PMID 33961781]; IVL (BioGRID) [PMID 24981860]; JADE1 (IntAct/BioGRID) [PMID 24981860]; KIR3DS1 (IntAct/BioGRID) [PMID 26186194, 28514442, 33961781]; KISS1R (IntAct) [PMID 18772143]; KLHL11 (BioGRID) [PMID 33961781]; LGALS7 (BioGRID) [PMID 24981860]; LGALS7B (BioGRID) [PMID 24981860]; LNX1 (BioGRID) [PMID 29121065]; LRRC10 (BioGRID) [PMID 33961781]; MAP3K6 (IntAct/BioGRID) [PMID 32707033]; MAPK8 (BioGRID) [PMID 16549498]; MARCHF2 (BioGRID) [PMID 32614325]; MAU2 (BioGRID) [PMID 31010829].
SERPINB3 interacts with MBNL1 (BioGRID) [PMID 33961781]; MCM2 (BioGRID) [PMID 25963833]; MIP (BioGRID) [PMID 33961781]; MOGAT3 (BioGRID) [PMID 33961781]; MRM1 (BioGRID) [PMID 33961781]; MRPL38 (IntAct/BioGRID) [PMID 28514442, 33961781]; MRPL39 (BioGRID) [PMID 33961781]; MYC (BioGRID) [PMID 29467282, 36424410]; NDST2 (BioGRID) [PMID 33961781]; NEK8 (IntAct/BioGRID) [PMID 32707033]; NF2 (BioGRID) [PMID 26549023]; NMB (BioGRID) [PMID 33961781]; NPPA (IntAct/BioGRID) [PMID 28514442, 33961781]; NPTN (BioGRID) [PMID 33961781]; NUDT3 (BioGRID) [PMID 33961781]; OR13C3 (BioGRID) [PMID 33961781]; OR2A4 (BioGRID) [PMID 33961781]; PCP4 (BioGRID) [PMID 33961781]; PDE4DIP (IntAct/BioGRID) [PMID 28514442, 33961781]; PDIA3 (BioGRID) [PMID 33961781]; PHAF1 (IntAct/BioGRID) [PMID 26186194, 28514442, 33961781]; PHF11 (BioGRID) [PMID 33961781]; PIGT (BioGRID) [PMID 33961781]; PIM1 (IntAct/BioGRID) [PMID 32707033]; PINK1 (BioGRID) [PMID 33961781].
SERPINB3 interacts with PKD2L2 (IntAct/BioGRID) [PMID 28514442]; PKN2 (IntAct/BioGRID) [PMID 32707033]; PKP1 (BioGRID) [PMID 24981860]; PLAC8L1 (BioGRID) [PMID 33961781]; PLEKHA4 (BioGRID) [PMID 31091453]; POF1B (BioGRID) [PMID 24981860]; PPP2R2B (BioGRID) [PMID 33961781]; PRSS16 (BioGRID) [PMID 33961781]; PSMA3 (BioGRID) [PMID 22079093]; PTDSS1 (BioGRID) [PMID 33961781]; RAB11A (BioGRID) [PMID 33961781]; RASSF10 (IntAct/BioGRID) [PMID 24366813]; RASSF7 (IntAct/BioGRID) [PMID 24366813]; RASSF9 (IntAct/BioGRID) [PMID 24366813]; RBM24 (IntAct/BioGRID) [PMID 28514442, 33961781]; RHBDD1 (BioGRID) [PMID 33961781]; RIPK4 (IntAct/BioGRID) [PMID 32707033]; RIPPLY3 (BioGRID) [PMID 33961781]; RNF115 (BioGRID) [PMID 33961781]; RNF4 (BioGRID) [PMID 32521226]; RNF8 (BioGRID) [PMID 35831895]; RNLS (IntAct) [PMID 30456273]; RPS19BP1 (BioGRID) [PMID 33961781]; RPS2P32 (BioGRID) [PMID 33961781]; RTCA (BioGRID) [PMID 33961781].
SERPINB3 interacts with S100A7 (BioGRID) [PMID 24981860]; S100A8 (BioGRID) [PMID 24981860]; S100A9 (BioGRID) [PMID 24981860]; SARAF (BioGRID) [PMID 33961781]; SCGB1D1 (BioGRID) [PMID 33961781]; SCN3B (BioGRID) [PMID 33961781]; SERPINB4 (IntAct/BioGRID) [PMID 24981860, 26186194, 28514442, 33961781]; SERPINB5 (BioGRID) [PMID 24981860]; SFMBT1 (IntAct/BioGRID) [PMID 24981860]; SFN (BioGRID) [PMID 24981860]; SH2D3A (BioGRID) [PMID 33961781]; SH3GLB1 (IntAct/BioGRID) [PMID 26186194, 28514442, 33961781]; SINHCAF (BioGRID) [PMID 33961781]; SKI (BioGRID) [PMID 33961781]; SLC25A32 (BioGRID) [PMID 33961781]; SLC25A6 (BioGRID) [PMID 33961781]; SLC26A4-AS1 (BioGRID) [PMID 32939012]; SLC37A4 (BioGRID) [PMID 33961781]; SRRT (BioGRID) [PMID 33961781]; SSBP2 (BioGRID) [PMID 33961781]; SSUH2 (BioGRID) [PMID 33961781]; ST6GALNAC6 (BioGRID) [PMID 33961781]; ST7 (BioGRID) [PMID 33961781]; STK11 (BioGRID) [PMID 33961781]; STK32B (IntAct/BioGRID) [PMID 32707033].
SERPINB3 interacts with STX17 (BioGRID) [PMID 33961781]; SUSD3 (IntAct/BioGRID) [PMID 26186194, 28514442, 33961781]; TBC1D22B (IntAct/BioGRID) [PMID 28514442, 33961781]; TEFM (BioGRID) [PMID 33961781]; TEX14 (IntAct/BioGRID) [PMID 32707033]; TNFRSF1B (IntAct) [PMID 14743216]; TNIP1 (BioGRID) [PMID 36898370]; TPI1 (BioGRID) [PMID 26344197]; TREX2 (BioGRID) [PMID 33961781]; TRIM25 (BioGRID) [PMID 29117863]; TRIM33 (BioGRID) [PMID 36261009]; TRIM55 (BioGRID) [PMID 33961781]; TRIM67 (BioGRID) [PMID 36215168]; TSPAN6 (BioGRID) [PMID 33961781]; UBE2U (BioGRID) [PMID 33961781]; UCHL5 (BioGRID) [PMID 21800051]; UCP2 (IntAct/BioGRID) [PMID 28514442, 33961781]; UGT1A10 (BioGRID) [PMID 33961781]; UPK1A (BioGRID) [PMID 33961781]; USF2 (IntAct/BioGRID) [PMID 17353931]; WWOX (BioGRID) [PMID 24550385]; ZFPL1 (BioGRID) [PMID 33961781]; ZIC1 (IntAct/BioGRID) [PMID 28514442, 33961781]; ZNF154 (BioGRID) [PMID 33961781]; ZNF550 (BioGRID) [PMID 33961781].
SERPINB3 interacts with ZNF598 (BioGRID) [PMID 28685749]; ZRANB1 (BioGRID) [PMID 35944360]; ZSCAN20 (IntAct/BioGRID) [PMID 26186194, 28514442, 33961781]; ZYX (BioGRID) [PMID 35271311].